Organism: Homo sapiens
Source: Enrichr library Enrichr Libraries Most Popular Genes
Set type: genes that appear most often in gene set libraries or data types
Resource: http://amp.pharm.mssm.edu/Enrichr

Genes (105):
- AKT1 (AKT serine/threonine kinase 1)
- APP (amyloid beta precursor protein)
- AR (androgen receptor)
- ATM (ATM serine/threonine kinase)
- BRCA1 (BRCA1 DNA repair associated)
- CDK1 (cyclin dependent kinase 1)
- CDK2 (cyclin dependent kinase 2)
- CDK9 (cyclin dependent kinase 9)
- CEBPA (CCAAT enhancer binding protein alpha)
- CEBPB (CCAAT enhancer binding protein beta)
- CHD3 (chromodomain helicase DNA binding protein 3)
- CHD4 (chromodomain helicase DNA binding protein 4)
- COPS5 (COP9 signalosome subunit 5)
- CREB1 (cAMP responsive element binding protein 1)
- CREBBP (CREB binding lysine acetyltransferase)
- CSNK2A1 (casein kinase 2 alpha 1)
- CSNK2A2 (casein kinase 2 alpha 2)
- CTBP1 (C-terminal binding protein 1)
- CTNNB1 (catenin beta 1)
- CUL3 (cullin 3)
- DDB1 (damage specific DNA binding protein 1)
- ELAVL1 (ELAV like RNA binding protein 1)
- EP300 (EP300 lysine acetyltransferase)
- ESR1 (estrogen receptor 1)
- EWSR1 (EWS RNA binding protein 1)
- FOS (Fos proto-oncogene, AP-1 transcription factor subunit)
- FOXP3 (forkhead box P3)
- GSK3B (glycogen synthase kinase 3 beta)
- GTF2B (general transcription factor IIB)
- HDAC1 (histone deacetylase 1)
- HDAC2 (histone deacetylase 2)
- HDAC3 (histone deacetylase 3)
- HDAC4 (histone deacetylase 4)
- HDAC5 (histone deacetylase 5)
- HSP90AA1 (heat shock protein 90 alpha family class A member 1)
- HSP90AB1 (heat shock protein 90 alpha family class B member 1)
- HSPA4 (heat shock protein family A (Hsp70) member 4)
- JUN (Jun proto-oncogene, AP-1 transcription factor subunit)
- KAT2B (lysine acetyltransferase 2B)
- KAT5 (lysine acetyltransferase 5)
- KDM1A (lysine demethylase 1A)
- MAPK1 (mitogen-activated protein kinase 1)
- MAPK14 (mitogen-activated protein kinase 14)
- MAPK3 (mitogen-activated protein kinase 3)
- MAPK8 (mitogen-activated protein kinase 8)
- MAPK9 (mitogen-activated protein kinase 9)
- MDM2 (MDM2 proto-oncogene)
- MED1 (mediator complex subunit 1)
- MTA2 (metastasis associated 1 family member 2)
- MYC (MYC proto-oncogene, bHLH transcription factor)
- MYOD1 (myogenic differentiation 1)
- NCOA1 (nuclear receptor coactivator 1)
- NCOA2 (nuclear receptor coactivator 2)
- NCOA3 (nuclear receptor coactivator 3)
- NCOA6 (nuclear receptor coactivator 6)
- NCOR1 (nuclear receptor corepressor 1)
- NCOR2 (nuclear receptor corepressor 2)
- NFKB1 (nuclear factor kappa B subunit 1)
- NR3C1 (nuclear receptor subfamily 3 group C member 1)
- PARP1 (poly(ADP-ribose) polymerase 1)
- PIAS1 (protein inhibitor of activated STAT 1)
- PIAS2 (protein inhibitor of activated STAT 2)
- PIAS4 (protein inhibitor of activated STAT 4)
- PIN1 (peptidylprolyl cis/trans isomerase, NIMA-interacting 1)
- PML (PML nuclear body scaffold)
- POLR2A (RNA polymerase II subunit A)
- POU5F1 (POU class 5 homeobox 1)
- PRKACA (protein kinase cAMP-activated catalytic subunit alpha)
- PRKDC (protein kinase, DNA-activated, catalytic subunit)
- RB1 (RB transcriptional corepressor 1)
- RBBP4 (RB binding protein 4, chromatin remodeling factor)
- RELA (RELA proto-oncogene, NF-kB subunit)
- RNF2 (ring finger protein 2)
- RPS6KA3 (ribosomal protein S6 kinase A3)
- RUNX1 (RUNX family transcription factor 1)
- RXRA (retinoid X receptor alpha)
- SIN3A (SIN3 transcription regulator family member A)
- SIRT1 (sirtuin 1)
- SMAD2 (SMAD family member 2)
- SMAD3 (SMAD family member 3)
- SMAD4 (SMAD family member 4)
- SMARCA2 (SWI/SNF related BAF chromatin remodeling complex subunit ATPase 2)
- SMARCA4 (SWI/SNF related BAF chromatin remodeling complex subunit ATPase 4)
- SMARCA5 (SNF2 related chromatin remodeling ATPase 5)
- SMARCB1 (SWI/SNF related BAF chromatin remodeling complex subunit B1)
- SMARCC1 (SWI/SNF related BAF chromatin remodeling complex subunit C1)
- SMARCC2 (SWI/SNF related BAF chromatin remodeling complex subunit C2)
- SMARCE1 (SWI/SNF related BAF chromatin remodeling complex subunit E1)
- SP1 (Sp1 transcription factor)
- SPI1 (Spi-1 proto-oncogene)
- SRC (SRC proto-oncogene, non-receptor tyrosine kinase)
- STAT3 (signal transducer and activator of transcription 3)
- SUMO1 (small ubiquitin like modifier 1)
- SUMO2 (small ubiquitin like modifier 2)
- TAT (tyrosine aminotransferase)
- TBP (TATA-box binding protein)
- TCF3 (transcription factor 3)
- TP53 (tumor protein p53)
- TRIM28 (tripartite motif containing 28)
- UBC (ubiquitin C)
- UBE2I (ubiquitin conjugating enzyme E2 I)
- VDR (vitamin D receptor)
- XRCC5 (X-ray repair cross complementing 5)
- XRCC6 (X-ray repair cross complementing 6)
- YY1 (YY1 transcription factor)

Gene set: Transcription Factor PPIs
